# Lipogenesis/Lipolysis Activation in Cancer Cells and Cancer-Associated Adipocytes

Organism: Homo sapiens
Source: Enrichr library Elsevier Pathway Collection
Set type: genes taking part in a curated pathway
Resource: http://www.transgene.ru/disease-pathways/

Genes (32):
- ABHD5 (abhydrolase domain containing 5, lysophosphatidic acid acyltransferase)
- ACACA (acetyl-CoA carboxylase alpha)
- ACACB (acetyl-CoA carboxylase beta)
- ACLY (ATP citrate lyase)
- AGPAT2 (1-acylglycerol-3-phosphate O-acyltransferase 2)
- AKT1 (AKT serine/threonine kinase 1)
- AQP3 (aquaporin 3 (Gill blood group))
- AQP7 (aquaporin 7)
- AZGP1 (alpha-2-glycoprotein 1, zinc-binding)
- CD36 (CD36 molecule (CD36 blood group))
- CEBPB (CCAAT enhancer binding protein beta)
- DGAT1 (diacylglycerol O-acyltransferase 1)
- DGAT2 (diacylglycerol O-acyltransferase 2)
- EGF (epidermal growth factor)
- EGFR (epidermal growth factor receptor)
- FABP4 (fatty acid binding protein 4)
- FASN (fatty acid synthase)
- GPAT3 (glycerol-3-phosphate acyltransferase 3)
- GSK3B (glycogen synthase kinase 3 beta)
- LIPE (lipase E, hormone sensitive type)
- LPCAT1 (lysophosphatidylcholine acyltransferase 1)
- LPIN1 (lipin 1)
- MGLL (monoglyceride lipase)
- PDPK1 (3-phosphoinositide dependent protein kinase 1)
- PIK3CA (phosphatidylinositol-4,5-bisphosphate 3-kinase catalytic subunit alpha)
- PIK3R1 (phosphoinositide-3-kinase regulatory subunit 1)
- PLIN1 (perilipin 1)
- PNPLA2 (patatin like domain 2, triacylglycerol lipase)
- PTK2 (protein tyrosine kinase 2)
- SCD (stearoyl-CoA desaturase)
- SLC27A1 (solute carrier family 27 member 1)
- SREBF1 (sterol regulatory element binding transcription factor 1)
